intracellular amino acid homeostasis
Caenorhabditis elegans, Gene Ontology annotations

A homeostatic process involved in the maintenance of a steady state level of amino acids within a cell.

Identifier: GO:0080144
Synonyms: cellular amino acid homeostasis
Parent terms: is a intracellular chemical homeostasis
Aspect: biological process
Evidence codes: IBA biological aspect of ancestor; IDA direct assay; IMP mutant phenotype; NAS non-traceable author statement

Genes annotated directly (4):
- aat-6 (Amino acid transporter protein 6): involved in, NAS PMID:30560135
- laat-1 (Lysosomal amino acid transporter 1): involved in, IDA PMID:22822152; IBA
- nrfl-1 (Na(+)/H(+) exchange regulatory cofactor-like protein nrfl-1): involved in, NAS PMID:30560135
- pept-1 (Peptide transporter family 1): involved in, IMP PMID:24999909; IMP PMID:30560135

Complexes and other annotated entities (1):
- nrfl-1-aat-6 complex: involved in, NAS PMID:30560135
